Fanconi renotubular syndrome 5
Homo sapiens, Rat Genome Database disease ontology annotations

A Fanconi syndrome that is characterized by proximal renotubular dysfunction from birth, followed by progressive kidney disease and pulmonary fibrosis and that has material basis in homozygous mutation in the NDUFAF6 gene on chromosome 8q22.

Identifier: DOID:0080761
Synonyms: Acadian-variant Fanconi syndrome; FRTS5
Parent terms: is a autosomal recessive disease; is a Fanconi syndrome
Evidence codes: IAGP association of genotype and phenotype

Genes annotated directly (1):
- NDUFAF6 (NADH:ubiquinone oxidoreductase complex assembly factor 6): IAGP from OMIM; IAGP from ClinVar PMID:25741868; IAGP from ClinVar PMID:28492532
